# JAR

Organism: Homo sapiens
Source: Harmonizome dataset GDSC Cell Line Gene Expression Profiles
Set type: cell line
Association: gene-cell line associations by differential expression of gene across cell lines
Measurement: gene expression by microarray

High expression (222):
PPP1R12A, ATP7B, FSTL3, SLC29A1, PAWR, GCM1, TBK1, CXCR6, DDB1, ATMIN, GH2, NFE2L3, ACTR6, RAP2C, CAPN6, CRISPLD2, SH3GL3, FBP2, NR6A1, SLC36A1, RP2, SNX2, DBR1, TCEAL1, CAND1,
DNMT3L, CEP85, ADAP2, CSH2, ARID3A, CDK7, CSH1, KRT24, OXSR1, SLC27A6, GM2A, LIN28A, CLEC1A, ZNF200, CTSV, VGLL1, NUP107, EXTL2, TCEAL4, SEMA4C, CDH5, YEATS4, MAGEA8, UGP2, SEPTIN11,
M6PR, MYO7A, CYP11A1, CCKBR, CGA, CENPN, YWHAH, ENG, REEP1, MGAT4A, CUL4B, LRP6, DNMT3B, GJA5, DFFB, KRR1, IMPA2, PAPOLA, MDM2, HERC3, TNFRSF10C, BRCC3, WEE1, CCNB1, CSHL1,
CLDN6, CSF2RA, CYP19A1, IRX4, GH1, SINHCAF, GDPD2, IL36RN, NLRP2, CDC23, CEP72, C1GALT1C1, LRP2, HIC2, SESN1, CLIC3, SGPP1, SNAP23, SNX5, ARMC8, DSC2, RFK, LPCAT1, COL9A3, CNOT2,
OSBPL11, PAK6, CCNE1, SKP2, GATA2, CNDP2, HOMER1, ITSN1, CASQ1, TYRO3, BRDT, SLC12A3, TEAD4, SLC35E3, SLC2A3, RASSF8, MSX2, TEAD3, ANKRD6, AGL, TCEAL9, BEAN1, DOCK9, CCDC59, ALAD,
NMRK2, NDUFA1, ZBTB10, CSF1R, LHFPL6, RNF38, CORO2A, CRYBA2, LSM3, SH3BP5, SMARCA2, PIK3CB, ZDHHC17, TMT1A, ZNF292, INSL4, ZNF468, DAG1, APOD, SLC5A6, ABCD1, CLIP1, TMBIM4, MFAP5, SLN,
GOLPH3, SLC28A3, HMGB3, MCAM, DLX4, OSTF1, ATP6V1B1, ALPG, SULT2A1, PLTP, COLEC12, PEG3, MPP1, CLN5, SLC29A3, BRCA2, BTBD7, HMGB3P1, CCT2, MAN1A2, TRIM33, MAN2A1, DKFZP586I1420, H1-4, TFDP2,
CILK1, TKTL1, ACVR2B, SLC14A2, SAP130, TNKS2, SFTPD, ISOC1, ERLIN2, LMNB1, CCDC51, CALM1, CPVL, PLA2G10, CPSF6, GSE1, CACNA1I, HTATSF1, DERA, HYAL4, SEMA6A, GOLGA4, SNX10, FBLN2, RUFY2,
COL21A1, SYNJ1, NXPH3, CCDC47, MRPS15, MLYCD, VWA1, NME6, GLDC, HAVCR1, CHRM5, PRKCZ, SYNE2, PSMD7, SSBP3, ALDH4A1, AP1S1, TMX1, DDX47, CCNC, CELSR1, MTRF1

Low expression (410):
ADCY3, SLC7A1, MTDH, NSUN3, LRP5L, TSPO, IFIT5, NFIX, SLC25A12, MICAL1, THAP10, TMCC2, LMTK1, SEC61A2, ALCAM, CIITA, HLA-G, GABBR1, HLA-A, PIAS2, IL15, JUN, STAT5A, RHOBTB1, YJU2B,
NME4, ZNF222, IL11, SCARB1, PIPOX, TRIM44, NT5DC2, DECR1, COLEC10, MLXIP, BTN3A2, SLIT1, APLNR, RHOQ, DHRS4, CERK, F8A1, TBXA2R, TTLL1, TNN, KLF9, BLTP1, ZNF329, SLC22A14, ZNF276,
ETV7, HLA-C, PARP11, ELOVL5, CCNJ, MT1X, VEGFB, DRAP1, PLSCR4, MYOC, UBTD1, F8, REPS2, PIN1P1, CKAP4, CCDC15, ZHX2, OSBP2, CLCN4, ZNF350, CYP24A1, DYNC2H1, ETV5, ZRSR2, SORL1,
DENND4B, KLK2, EFHC2, KLHL20, PLP2, ZFR2, ADAMTS9, CBX6, DBNDD2, IFIH1, ERCC1, MBNL1, ZNF510, STAB2, TMEM121, ZNF629, MCCC2, HLA-B, CHST3, COX17, PCBP4, KLF7, SLC12A1, ZRSR2P1, PDK2,
MICU1, PLXNB3, TXNIP, HMGA2, MPP3, CCDC85B, LRRC20, LPGAT1, HPCAL4, H4C3, KDELR3, PRLR, IL21R, ITPKB, ATP11B, TDRD7, CD86, NDST1, KIFBP, INTS8, IGFALS, BACE2, SLC25A22, CD82, MEF2A,
ECH1, CHD3, GPR153, RARG, MXD4, CABYR, MYO15B, GHR, HSPB1, ABLIM1, PI4KB, DEXI, RELN, LLGL1, BID, CD37, DHCR24, ARHGAP35, NCS1, HSPA1L, APOL1, PCOLCE2, STX10, ATRNL1, ANK1,
ABL2, LARP6, BLVRA, ZNF175, STK39, GRM8, SCCPDH, UBE2L6, ZNF606, ARSL, LYST, AGBL2, SCRN1, ZNF365, ERCC2, COL18A1, PRDM13, CRYGB, GABRB3, HBA1, ZKSCAN7, CD8A, CCDC92, DAAM2, DOHH,
ADAM30, PKN1, TENM2, MARCKS, CDH22, BDH1, ELK1, EFNA2, IQGAP2, JMJD4, KCNK2, MBD1, MPZ, CTSO, MASP1, RNF216, NMT2, SGCD, CNTFR, CERS6, MICA, ZSWIM8, KLK1, RHBDL1, CYBRD1,
LBP, UBE2W, TBC1D16, HTR1A, PSMB9, PLPPR4, RFX5, PMEPA1, SH2D4A, CYLD, STAU2, CHAC1, KIR3DL3, CYB5A, BCL7A, FABP4, TRAF5, STIM1, PARP12, ERP44, PHF2, FZD2, PORCN, GSTA1, TBXAS1,
AHSG, SGPL1, TMOD1, VCAM1, HERC2, OSMR, PKP4, LRFN4, CD177, GDNF, ZNF688, KLF12, MUC7, THRA, VPREB1, PELI2, OLFML2A, HDAC9, RPL39L, PLA2G5, IFT52, COMT, ADAMTS20, TICAM1, OPRD1,
ADD2, KLRC3, PIP4K2B, CADPS2, FAHD2A, ITGA8, ANKRD7, NAV3, ESS2, N4BP2L1, GNAZ, ABHD8, ANXA13, ORAI3, EXT2, TLR1, UBL5, SELL, HOXA4, ECI2, VSNL1, PAQR5, SLC22A4, COPB1, TGFBR1,
NRIP3, DBN1, SYT12, SRPK2, RPS6KA3, MADD, OGN, PHF21A, PSD3, TOLLIP, PDLIM3, DUSP2, ULBP2, NFIB, ADPRH, AACS, CFAP70, TMPRSS11D, USP21, IFT57, CA11, CCN4, NSMF, CLTB, HLA-DOB,
TUSC3, GOLIM4, PLEKHO1, COL3A1, GAP43, CBX2, GSTM3, NRP1, RBFOX1, MAPRE3, ATXN1, LOC157562, HS3ST2, PLAU, PAMR1, ZC3HAV1, MMP7, RUBCN, PDE5A, NBN, CMTM8, TRPM6, GFAP, BTN3A3, CAMSAP1,
WWP1, CYP2A7P1, APBB1, DMTN, RHOF, MSN, PTPRH, PODXL, SNX1, MYBPC3, ACTA1, KIR3DL1, AMPD2, USP2, APOO, MKLN1, PGLYRP4, SEMG1, PLA2G15, SPATS2, GZMM, ZNF208, FANCF, TTC21B, AHR,
TNFRSF11B, CHD9, SERPINE2, GPR39, TRIM3, IFT22, CLCF1, ZNF22, ACTA2, IRS1, VAMP4, GPR176, KCTD17, ZNF419, LETM1, IL15RA, MAPK1, TCL1A, ANXA4, IL22RA1, MMP24, CTDSP2, ABL1, RASAL1, CCDC121,
TNIP3, SLC2A11, SCG3, LIPE, SUSD5, TBX21, ACVR1B, MT1G, CBX4, PTK7, MAPK8IP2, EGR1, SETX, TOB1, KCNJ10, RAB32, HOXA9, URGCP, PLEKHB1, PRLH, PRUNE1, PCDHB1, CXCR5, DUSP10, HLA-F,
KCNG1, TGM3, JUNB, FAS, ANO3, KERA, PSG2, GLRA2, MAPK11, CDCP1
